# epigenetic regulation of gene expression

Organism: Xenopus laevis
Source: Gene Ontology annotations
Aspect: biological process
Evidence codes: IEA electronic annotation; ISS sequence or structural similarity

A process that modulates the frequency, rate or extent of gene expression through chromatin remodeling either by modifying higher order chromatin fiber structure, nucleosomal histones, or cytosine methylation of DNA. Once established, this regulation may be maintained over many cell divisions. It can also be heritable in the absence of the instigating signal.

Genes annotated directly: acts upstream of or within, IEA (9):
kdm1b.L, kdm5a.L, mecp2.S, sirt7.L, tdg.S, tet2.L, tet2.S, tet3.L, tet3.S

Genes annotated directly: acts upstream of or within, ISS (4):
rnf8.L, rnf8.S, ring1.S, ring1.L

Further genes annotated to more specific terms (31):
- alkbh1.L (alkB homolog 1, histone H2A dioxygenase L homeolog)
- atrx.L (ATRX chromatin remodeler L homeolog)
- baz2a.L (bromodomain adjacent to zinc finger domain 2A L homeolog)
- bend3.L (BEN domain containing 3 L homeolog)
- bend3.S (BEN domain containing 3 S homeolog)
- bmi1.L (BMI1 proto-oncogene, polycomb ring finger L homeolog)
- bmi1.S (BMI1 proto-oncogene, polycomb ring finger S homeolog)
- chek1.S (checkpoint kinase 1 S homeolog)
- ddx4.L (DEAD-box helicase 4 L homeolog)
- ezh2.L (enhancer of zeste 2 polycomb repressive complex 2 subunit L homeolog)
- ezh2.S (enhancer of zeste 2 polycomb repressive complex 2 subunit S homeolog)
- h2axl.S (H2AX variant histone like S homeolog)
- h2bc11.S (H2B clustered histone 11 S homeolog)
- h3c14.L (H3 clustered histone 14 L homeolog)
- h4c1.L (H4 clustered histone 1 L homeolog)
- hat1.L (histone acetyltransferase 1 L homeolog)
- hat1.S (histone acetyltransferase 1 S homeolog)
- kat7.L (lysine acetyltransferase 7 L homeolog)
- prmt7.L (protein arginine methyltransferase 7 L homeolog)
- setdb1.L (SET domain bifurcated 1 L homeolog)
- setdb1.S (SET domain bifurcated 1 S homeolog)
- smyd5.L (SMYD family member 5 L homeolog)
- spty2d1.S (SPT2 chromatin protein domain containing 1 S homeolog)
- suv39h1.L (suppressor of variegation 3-9 homolog 1 L homeolog)
- tasor.L (transcription activation suppressor L homeolog)
- tasor.S (transcription activation suppressor S homeolog)
- tdrd5.L (tudor domain containing 5 L homeolog)
- trim37.L (tripartite motif containing 37 L homeolog)
- trim37.S (tripartite motif containing 37 S homeolog)
- uhrf1.S (ubiquitin-like with PHD and ring finger domains 1 S homeolog)
- vps72.L (vacuolar protein sorting 72 homolog L homeolog)

Identifier: GO:0040029
Synonyms: regulation of gene expression, epigenetic
Parent terms: is a chromatin remodeling; is a regulation of gene expression
Child terms with annotated genes: epigenetic programming of gene expression (1); negative regulation of gene expression, epigenetic (27); positive regulation of gene expression, epigenetic (5)
